# MP0005501 abnormal skin physiology

Organism: Mus musculus
Source: Enrichr library MGI Mammalian Phenotype Level 3
Set type: genes associated with a phenotype

Genes (211):
Loricrin, Abca12, Abcc6, Abcg2, Ackr2, Adam17, Ahr, Alox12, Alox12b, Alox15, Apoe, Areg, Arnt, Atp7a, B2m, Bcl11b, Bcl2l1, Blmh, Brca1, Card11, Casp14, Cbl, Cdh1, Cdkn1a, Cdkn1b,
Cdkn2a, Cdsn, Cebpa, Cebpb, Chuk, Cldn1, Col14a1, Col5a1, Col5a2, Cst6, Ctnna1, Ctse, Ctsl, Cyld, Cyp27b1, Dact2, Dcn, Ddb2, Derm1, Derms, Dgat2, Dgkd, Diaph1, Dpt, Dsc3,
Dse, Dsg4, E2f1, E4f1, Efnb2, Elovl3, Elovl4, Ephb6, Eppk1, Ercc1, Ercc2, Ercc5, Ercc6, Ercc8, Ereg, Esr2, exf, F2rl1, Fabp5, Fads2, Fasl, Fas, Fbn1, Fech, Fermt1,
Flg, Fgfr2, Fgr, Fmod, Fntb, Foxo3, Foxp3, Gab1, Gadd45a, Gata3, Gja1, Gjb2, Grhl3, Hic1, Hmgn1, Hr, Icam1, Ifng, Ikbkg, Il1r1, Il1rn, Il36rn, Il4, Il6, Irf2,
Irf6, Itga3, Itgb1, Itgb2, Itgb3, Itgb4, Jdp2, Junb, Jup, Kitl, Kl, Klf4, Krt10, Krt14, Lamc2, Lamtor2, Ldlr, Lgr4, Lrig1, Lum, Macf1, Map2k1, Map3k6, Mc1r, Mme,
Mmp9, Mpzl3, Mta2, Nab1, Ndfip1, Nectin1, Nfkbia, Nfkbiz, Nlrp3, Nos2, Nsmaf, oed, Ogn, Ovol1, Paqr3, Pggt1b, Pkp3, Plcg1, Plcg2, Plec, Polh, Ppard, Prss8, Psen1, Pstpip2,
Pten, Ptges3, Ptk2, Rac1, Rag1, Rag2, Rarg, Dsc1, Relb, Zfp36, Ro60, Robo4, Rps6ka4, Rxra, Sav1, Scd1, Scd2, seb, Sh3bp2, Sharpin, Shh, Slc27a4, Slc30a4, Smad3, Smad4,
Smarca2, Smarca4, Socs1, Spink5, St14, Stat3, Stat6, Stim1, Taf10, Taf4, Tax1bp1, Tbk1, Tcf3, Tcrd, Terf1, Tgfb1, Tgm1, Thbs2, Tnfrsf1a, Tnxb, Tom1l2, Top3b, Traf3ip2, Trex2, Trim21,
Trp53, Trp63, Trpv3, Trpv6, TSK2, Tyr, Uros, Vdr, Wdr1, Xpc, Zdhhc21
